Hair_cell
Homo sapiens, Enrichr library Jensen TISSUES

Set type: genes or proteins expressed in a tissue or cell type
Resource: http://tissues.jensenlab.org/

Genes (91):
MYO1C, ESPNL, CHRNA9, MYO7A, TMIE, KIAA0825, WDR1, ESPN, ATOH1, FSCN2, CALM3, CTBP2, TMC1, SOX2, USH2A, OCM, DNAJC5B, OSCAR, ATP2B2, LHFPL5, I6L893, SFSWAP, MARVELD2, MYO1E, MYH15,
ACTG1, PDZD7, CALM2, MYO6, EYA1, VANGL2, NOTCH1, NTRK2, NEUROG1, STT3A, SLC17A8, BARHL1, CSN3, NTF3, VEZT, TMEM132E, GFI1, CASP3, EPS8L2, MYO3A, PCDH15, TMC2, ADGRV1, CALB2, TRPA1,
MCOLN3, PAX2, CACNA1D, CALB1, HSA-MIR-183-5P, OTOG, GATA3, OC90, HSA-MIR-96-5P, MYO15A, CLRN1, OTOS, JAG2, JAG1, MSRB3, KCNMA1, POU4F3, CDH23, LOXHD1, HSA-MIR-182-5P, EFR3A, CIB2, USH1C, XK, NEUROD1,
CDH17, LGR5, PTPRR, TRPV4, KCNQ4, KCNJ10, EPS8, CELSR1, GRXCR1, TPRN, HES5, SLC26A5, FSCN1, WHRN, PTPRQ, BDNF
